GO term: synapse assembly involved in innervation
Species: Sus scrofa
Database: Gene Ontology annotations
Description: The assembly of a synapse within a target tissue in which a nerve is invading.
Identifier: GO:0060386
Synonyms: synapse biogenesis involved in innervation; synaptogenesis involved in innervation
Parent terms: is a synapse assembly; part of innervation
Aspect: biological process
Evidence codes: IBA biological aspect of ancestor

Genes annotated directly (1):
- FBXO45 (F-box protein 45): involved in, IBA
